Gene set: GOBP_REGULATION_OF_NEUROTRANSMITTER_RECEPTOR_ACTIVITY
Species: Mus musculus
Database: MSigDB 2026.2.Mm, GO biological process
Description: regulation of neurotransmitter receptor activity
Exact source: GO:0099601

Members (55):
- Adam22 (a disintegrin and metallopeptidase domain 22)
- Adrm1 (adhesion regulating molecule 1 26S proteasome ubiquitin receptor)
- Arc (activity regulated cytoskeletal-associated protein)
- Cacng2 (calcium channel, voltage-dependent, gamma subunit 2)
- Cacng3 (calcium channel, voltage-dependent, gamma subunit 3)
- Cacng4 (calcium channel, voltage-dependent, gamma subunit 4)
- Cacng5 (calcium channel, voltage-dependent, gamma subunit 5)
- Cacng7 (calcium channel, voltage-dependent, gamma subunit 7)
- Cacng8 (calcium channel, voltage-dependent, gamma subunit 8)
- Cfl1 (cofilin 1, non-muscle)
- Cnih2 (cornichon family AMPA receptor auxiliary protein 2)
- Cnih3 (cornichon family AMPA receptor auxiliary protein 3)
- Crh (corticotropin releasing hormone)
- Crhbp (corticotropin releasing hormone binding protein)
- Dapk1 (death associated protein kinase 1)
- Dlg4 (discs large MAGUK scaffold protein 4)
- Grin2a (glutamate receptor, ionotropic, NMDA2A (epsilon 1))
- Grip1 (glutamate receptor interacting protein 1)
- Gsg1l (GSG1-like)
- Lgi1 (leucine-rich repeat LGI family, member 1)
- Lynx1 (Ly6/neurotoxin 1)
- Mink1 (misshapen-like kinase 1 (zebrafish))
- Nlgn1 (neuroligin 1)
- Nlgn3 (neuroligin 3)
- Oprm1 (opioid receptor, mu 1)
- Park7 (Parkinson disease (autosomal recessive, early onset) 7)
- Pate1 (prostate and testis expressed 1)
- Pate4 (prostate and testis expressed 4)
- Pink1 (PTEN induced putative kinase 1)
- Ppargc1a (peroxisome proliferative activated receptor, gamma, coactivator 1 alpha)
- Prrt1 (proline-rich transmembrane protein 1)
- Psca (prostate stem cell antigen)
- Psmc1 (protease (prosome, macropain) 26S subunit, ATPase 1)
- Psmc2 (proteasome (prosome, macropain) 26S subunit, ATPase 2)
- Psmc3 (proteasome (prosome, macropain) 26S subunit, ATPase 3)
- Psmc4 (proteasome (prosome, macropain) 26S subunit, ATPase, 4)
- Psmc5 (protease (prosome, macropain) 26S subunit, ATPase 5)
- Psmc6 (proteasome (prosome, macropain) 26S subunit, ATPase, 6)
- Psmd1 (proteasome (prosome, macropain) 26S subunit, non-ATPase, 1)
- Psmd11 (proteasome (prosome, macropain) 26S subunit, non-ATPase, 11)
- Psmd12 (proteasome (prosome, macropain) 26S subunit, non-ATPase, 12)
- Psmd13 (proteasome (prosome, macropain) 26S subunit, non-ATPase, 13)
- Psmd14 (proteasome (prosome, macropain) 26S subunit, non-ATPase, 14)
- Psmd2 (proteasome (prosome, macropain) 26S subunit, non-ATPase, 2)
- Psmd3 (proteasome (prosome, macropain) 26S subunit, non-ATPase, 3)
- Psmd7 (proteasome (prosome, macropain) 26S subunit, non-ATPase, 7)
- Psmd8 (proteasome (prosome, macropain) 26S subunit, non-ATPase, 8)
- Rasgrf1 (RAS protein-specific guanine nucleotide-releasing factor 1)
- Rasgrf2 (RAS protein-specific guanine nucleotide-releasing factor 2)
- Reln (reelin)
- Rgs9 (regulator of G-protein signaling 9)
- Rph3a (rabphilin 3A)
- Shisa9 (shisa family member 9)
- Slurp2 (secreted Ly6/Plaur domain containing 2)
- Uchl5 (ubiquitin carboxyl-terminal esterase L5)
